Pwp1 (PWP1 homolog, endonuclein)
Mus musculus, ChIP-Atlas target genes

Method: ChIP-seq peaks within 1 kb of the transcription start site, averaged over public experiments; at most 1,000 genes are listed

Genes ranked by mean peak score (5):
Rps29, Oasl1, Asmt, Npm2, Naaa
